GO term: uroporphyrinogen III biosynthetic process
Species: Bos taurus
Database: Gene Ontology annotations
Description: The chemical reactions and pathways resulting in the formation of uroporphyrinogen III.
Identifier: GO:0006780
Synonyms: uroporphyrinogen III anabolism; uroporphyrinogen III biosynthesis; uroporphyrinogen III formation; uroporphyrinogen III synthesis
Parent terms: is a porphyrin-containing compound biosynthetic process; is a carboxylic acid biosynthetic process; is a uroporphyrinogen III metabolic process
Aspect: biological process
Evidence codes: IBA biological aspect of ancestor

Genes annotated directly (1):
- UROS (uroporphyrinogen III synthase): involved in, IBA
